Organism: Homo sapiens
Source: DSigDB
Evidence: PubChem bioassay activity

Targets (2):
- DRD1 (dopamine receptor D1): Potency 10.0 uM
- EHMT2 (euchromatic histone lysine methyltransferase 2): Potency 15.8489 uM

Compound: MK 912
